homeostatic process
Sus scrofa, Gene Ontology annotations

Any biological process involved in the maintenance of an internal steady state. Homeostasis allows cells and organisms to maintain stable internal conditions despite varying external conditions.

Identifier: GO:0042592
Synonyms: homeostasis
Parent terms: is a biological_process
Child terms with annotated genes: cellular homeostasis (438); multicellular organismal-level homeostasis (237); chemical homeostasis (547)
Aspect: biological process
Further genes annotated only to more specific terms: 808
Evidence codes: IEA electronic annotation

Genes annotated directly (3):
- APPL2 (adaptor protein, phosphotyrosine interacting with PH domain and leucine zipper 2): involved in, IEA
- ATP6V1A (ATPase H+ transporting V1 subunit A): involved in, IEA
- WNK3 (WNK lysine deficient protein kinase 3): involved in, IEA
